Organism: Mus musculus
Source: miEAA, NPInter mature

microRNAs (10):
mmu-miR-466c-3p, mmu-miR-466e-3p, mmu-miR-671-3p, mmu-miR-1187, mmu-miR-466a-3p, mmu-miR-466b-3p, mmu-miR-669l-5p, mmu-miR-466d-3p, mmu-miR-466k, mmu-miR-669a-5p

microRNA set: Nab2
